GO term: snRNA methyltransferase activity
Species: Homo sapiens
Database: Gene Ontology annotations
Description: Catalysis of the transfer of a methyl group from a donor to a nucleoside residue in an snRNA molecule.
Identifier: GO:0106346
Parent terms: is a RNA methyltransferase activity
Child terms with annotated genes: U2 snRNA (2'-O-methyladenosine-N6)-methyltransferase activity (1); U6 snRNA (adenine(43)-N6)-methyltransferase activity (1); U6 snRNA (guanine-N(2))-methyltransferase activity (1)
Aspect: molecular function
Evidence codes: IEA electronic annotation

Genes annotated directly (1):
- THUMPD2 (THUMP domain 2 tRNA and snRNA guanosine methyltransferase): enables, IEA

Further genes annotated to more specific terms (2):
- METTL4 (methyltransferase 4, N6-adenosine)
- METTL16 (methyltransferase 16, RNA N6-adenosine)
